amino acid transaminase activity
Macaca mulatta, Gene Ontology annotations

Transfer of an amino group from an amino acid to an acceptor, usually a 2-oxo acid.

Identifier: GO:0140385
Parent terms: is a transaminase activity
Child terms with annotated genes: L-aspartate:2-oxoglutarate transaminase activity (3); branched-chain-amino-acid:2-oxoglutarate transaminase activity (2); L-glutamine:D-fructose-6-phosphate transaminase (isomerizing) activity (2); aromatic-amino-acid:2-oxoglutarate transaminase activity (1); L-methionine:oxo-acid transaminase activity (1); beta-alanine:pyruvate transaminase activity (1); L-aspartate:prephenate transaminase activity (1); L-glutamate:prephenate transaminase activity (1); L-glutamine:phenylpyruvate transaminase activity (2); L-alanine:oxo-acid transaminase activity (4); L-cysteine:2-oxoglutarate transaminase activity (1); glycine:2-oxoglutarate transaminase activity (1)
Aspect: molecular function
Evidence codes: IEA electronic annotation

Genes annotated directly (1):
- AGXT2 (alanine--glyoxylate aminotransferase 2): enables, IEA

Further genes annotated to more specific terms (15):
- AADAT (aminoadipate aminotransferase)
- AGXT (alanine--glyoxylate aminotransferase)
- BCAT1 (branched chain amino acid transaminase 1)
- BCAT2 (branched chain amino acid transaminase 2)
- GFPT1 (glutamine--fructose-6-phosphate transaminase 1)
- GFPT2 (glutamine-fructose-6-phosphate transaminase 2)
- GOT1 (glutamic-oxaloacetic transaminase 1)
- GOT1L1 (glutamic-oxaloacetic transaminase 1 like 1)
- GOT2 (glutamic-oxaloacetic transaminase 2)
- GPT (glutamic--pyruvic transaminase)
- GPT2 (glutamic--pyruvic transaminase 2)
- KYAT1 (kynurenine aminotransferase 1)
- KYAT3 (kynurenine aminotransferase 3)
- LOC717142
- TAT (tyrosine aminotransferase)
